microRNA set: ChREBP activates metabolic gene expression
Species: Homo sapiens
Database: miEAA, miRPathDB Reactome mature

microRNAs (6):
- hsa-miR-193b-3p
- hsa-miR-320b
- hsa-miR-324-3p
- hsa-miR-378a-3p
- hsa-miR-6861-5p
- hsa-miR-92a-3p
